# increased rate of feeding behavior

Organism: Drosophila melanogaster
Source: FlyBase phenotype annotations (phenotypic class, or the anatomical structure affected)
Aspect: phenotypic class

Phenotype that is an increase in the total amount or frequency of feeding behavior (GO:0007631) over a given time interval, compared to wild-type. 'feeding behavior' is defined as: 'Behavior associated with the intake of food.'

Genes whose perturbation gives this phenotype (5):
- Nepl15 (Neprilysin-like 15): Nepl15<ko67> (adult stage) PMID:33483521; Nepl15<ko88> (adult stage) PMID:33483521
- Piezo (piezo): Piezo<KO> (adult stage, recessive) PMID:33599608
- cry (cryptochrome): cry<01> (adult stage) PMID:39268728
- Rab27 (Rab27): Rab27<Gal4-KO> (adult stage) PMID:32627932
- Uch (Ubiquitin carboxy-terminal hydrolase): Uch<C93S> (adult stage, progressive) PMID:38212312; Uch<KO> (adult stage, progressive) PMID:38212312

Identifier: FBcv:0007515
Parent terms: is a abnormal feeding behavior
